Relations of Homo sapiens ENSA in MSigDB transcription factor motif sets, through Pathway Commons

ENSA has its expression controlled by CREB1; E4F1; HLF; KAT2B; MAZ; MEIS1; NFIL3; PITX2; SP1; VDR; YY1.